Gene list: BCL2
Organism: Homo sapiens
Source: Harmonizome dataset MSigDB Cancer Gene Co-expression Modules
Set type: co-expressed gene
Association: gene-gene associations by co-expression of genes across collections of microarray samples
Measurement: gene expression by microarray or RNA-seq
B-cell CLL/lymphoma 2. This gene encodes an integral outer mitochondrial membrane protein that blocks the apoptotic death of some cells such as lymphocytes. Constitutive expression of BCL2, such as in the case of translocation of BCL2 to Ig heavy chain locus, is thought to be the cause of follicular lymphoma. Two transcript variants, produced by alternate splicing, differ in their C-terminal ends. [provided by RefSeq, Jul 2008] (NCBI Entrez Gene Database, 596)
Link: http://www.broadinstitute.org/gsea/msigdb/cards/MORF_BCL2

Genes (220):
AAK1, AANAT, ABCB9, ABO, ADAM15, ADAMTSL2, ADCY3, ADCYAP1, AFF2, AGER, AGPS, ALDOC, AMFR, AQP5, AQP7, ARC, ARL3, ARSL, ATP6V0A2, ATP6V1B1, ATRX, BAHD1, BCL2, BMP10, BNIP1,
BPHL, BRD1, C1orf216, CAMK2G, CCKAR, CD3E, CD6, CD8B, CDK13, CDK5R1, CEP135, CLOCK, CLPX, CMA1, CNTN2, COLQ, COX6A2, CRCP, CRHR2, CRYAA, CTRL, CYP11A1, CYP2A6, DAPK2, DDX11,
DKK4, DNAJC16, DOK1, DPT, DRC3, DTNA, DTX4, ECE1, ECE2, ELAVL2, ENTREP1, EPHB2, ERC1, ESR1, ETV3, EXTL3, F7, FANCG, FDXR, FLT1, FNTB, FOSL1, FRYL, FUT6, GJB5,
GLE1, GPATCH8, GPR3, GPR35, GRIK5, GRIP2, GSTM5, GTSE1, HAUS5, HOXD4, HSD17B3, HSPB2, HTR1B, HTR4, HTR7, IKBKE, IL13, IMPA1, IPCEF1, IRF2, IRF2BP1, ITIH4, ITPR2, IVL, JAG1,
JAK3, JRK, KANK2, KANK3, KAT8, KCNMB1, KCTD20, KIFC3, KLHL18, KRR1, KRT1, KRT33A, KRT86, LBP, LCOR, LEFTY1, LMO1, LOC166994, LSM12, LTBP4, LTK, LY9, MC2R, MC5R, MGP,
MLN, MMP25, MPP2, MR1, MSL3, MSX1, MT4, MYC, MYO9B, N4BP2L2, NCKIPSD, NEURL1, NEUROD2, NF1, NFRKB, NOS2, NRP2, NRTN, NXPE3, OPRL1, P2RY10, PARVB, PAX7, PAX8, PAX9,
PAXIP1, PCBP3, PCGF1, PIGB, PIGR, PIK3CB, PLEKHB1, PML, POLR2K, POU6F1, POU6F2, PRKACA, PRSS16, PVT1, RASSF1, RBBP8, RPS6KB2, RUNX1, SCAPER, SDC3, SEZ6L, SH2B1, SIX3, SLC12A4, SLC13A2,
SLC16A5, SLC18A1, SLC22A24, SLC22A6, SLC24A1, SLC25A11, SLC2A1, SLC30A1, SLC30A3, SLC4A3, SLC5A2, SLC6A11, SLC6A7, SLC6A9, SMPDL3B, SMYD5, SPEF1, SSTR5, STK17A, SULT4A1, SYT5, TBC1D22A, TBX19, TBX5, TFDP2,
TIE1, TLN2, TM4SF5, TMEM11, TMEM94, TMPRSS6, TMSB4Y, TNFRSF25, TNKS, TUBGCP4, UGT2B15, UTRN, WDR62, WT1, ZKSCAN3, ZNF292, ZNF500, ZNF592, ZNF710, ZP2
